# dUDP biosynthetic process

Organism: Drosophila melanogaster
Source: Gene Ontology annotations
Aspect: biological process
Evidence codes: IBA biological aspect of ancestor; ISS sequence or structural similarity

The chemical reactions and pathways resulting in the formation of dUDP, deoxyuridine diphosphate (2'-deoxy-5'-uridylyl phosphate).

Genes annotated directly (1):
- CG5757 (uncharacterized protein): involved in, ISS; IBA

Identifier: GO:0006227
Synonyms: dUDP anabolism; dUDP biosynthesis; dUDP formation; dUDP synthesis
Parent terms: is a deoxyribonucleoside diphosphate biosynthetic process; is a pyrimidine deoxyribonucleoside diphosphate biosynthetic process; is a pyrimidine deoxyribonucleotide biosynthetic process; is a dUDP metabolic process
